GO term: THO complex
Species: Schizosaccharomyces pombe
Database: Gene Ontology annotations
Description: The THO complex is a nuclear complex that is required for transcription elongation through genes containing tandemly repeated DNA sequences. The THO complex is also part of the TREX (TRanscription EXport) complex that is involved in coupling transcription to export of mRNAs to the cytoplasm. In S. cerevisiae, it is composed of four subunits: Hpr1p, Tho2p, Thp1p, and Mft1p, while the human complex is composed of 7 subunits.
Identifier: GO:0000347
Parent terms: is a nuclear protein-containing complex
Child terms with annotated genes: THO complex part of transcription export complex (6)
Aspect: cellular component
Evidence codes: IEA electronic annotation

Genes annotated directly (1):
- tho2 (THO complex subunit Tho2): part of, IEA

Further genes annotated to more specific terms (5):
- tho7 (THO complex subunit Tho7)
- tho3 (THO complex subunit Tho3)
- tho5 (THOC5-like protein)
- tho4 (THO complex subunit)
- tho1 (THO complex subunit Tho1)
